Gene list: PMC7709111 F5
Species: Homo sapiens
Database: Enrichr library PFOCR Pathways 2023
Study: PMC7709111
Set type: genes read from a pathway figure of a published paper
Resource: https://pfocr.wikipathways.org/

Genes (145):
A1BG A2M ACTB AFM AGRN AGT AHSG ALB ALDH3A1 AMBP APLP2 APOA1 APOA2 APOA4 APOC3 APOD APOE APOH APP AZGP1 B2M BTD C1R C1RA C1RB
C1S C1S1 C1S2 C2 C3 C4A C4B C5 C6 C7 C8A C8B C8G C9 CD22 CFB CFD CFH CFI CHGA CHGB CLEC3B CLU COL18A1 CST3
CTSB CTSD CUTA DAG1 EFEMP1 F12 F2 F5 FBLN1 FCGBP FETUB FGA FGB FGG FN1 GC GPX3 GSN GSTP-PS GSTP1 GSTP2 HABP2 HBA-A1 HBA-A2 HBA1
HBA2 HBB HBB-BS HBB-BT HP HPX HRG HSPG2 IGFBP2 IGFBP5 IGFBP6 IGFBP7 ITIH2 ITIH4 KNG1 KNG2 KRT1 KRT10 KRT2 KRT9 LCN2 LRG1 LRP2 LSAMP LUM
LYZ LYZ1 LYZ2 MMP2 MYOC NEGR1 NPC2 NTM NUCB1 OPTC ORM1 ORM2 PCOLCE PLG PON1 PRELP PRNP PSAP PTGDS RBP3 RBP4 RELN SCG2 SCG3 SERPINA1
SERPINA1A SERPINA1B SERPINA1C SERPINA1D SERPINA1E SERPINC1 SERPIND1 SERPINF1 SERPINF2 SERPING1 SPARC SPARCL1 SPON1 SPP1 TCN1 TGFBI TIMP1 UBC VGF VTN
